Gene set: Myxofibrosarcoma ORPHA:79105
Species: Homo sapiens
Database: Enrichr library Orphanet Augmented 2021
Set type: genes associated with a disease
Resource: http://www.orphadata.org/

Genes (103):
ABL1, ACTN4, ADAMTS12, ADAMTS7, AGRN, ANKRD52, ARHGAP17, ATN1, ATXN2L, BMP1, CALR, CALU, CCN1, CCN2, CCNK, CHST14, CNOT12, COL1A1, COL5A1, CPZ, CREB3L1, CREB3L2, DAG1, DAP, DLGAP4,
DOCK6, DVL3, EHD2, EIF4G1, EIF5B, EP400, FKBP10, FLNC, FOXP4, FUS, GANAB, GLI2, GLIS2, HDLBP, HNRNPA3, HNRNPD, HNRNPUL1, HSP90B1, HSPA5, HSPG2, KANK2, KDELR1, KDELR2, KDELR3, KHSRP,
KIF7, LARP1, LOX, LOXL2, LRP5, MAP4, MAST2, MFAP2, MMP14, MMP2, MUC1, MYO1C, NCOR2, NLGN2, NR2F2, NT5DC2, P4HB, PAK4, PCBP2, PCGF2, PCOLCE, PGRMC2, PLBD2, PLOD3, PLXNA3,
POFUT2, POLR2A, POM121, POM121C, PRKCSH, PTBP1, PTPN23, RBPMS, RCN1, RHBDF1, RRBP1, SAMD4B, SCAMP4, SEC24D, SEC31A, SEC63, SELENON, SERPINH1, SIX5, SLC39A7, SRRM2, SSC5D, TAF15, TEAD3, TMEM214,
TRAM2, UBAP2L, WIZ
